Phenotype: Extrahepatic cholestasis
Species: Homo sapiens
Database: Human Phenotype Ontology gene annotations
Description: Impairment of bile flow due to obstruction in large bile ducts outside the liver.
Identifier: HP:0012334
Parent terms: is a Cholestasis

Genes with this phenotype in their diseases (10):
- SMAD4 (SMAD family member 4): Familial pancreatic carcinoma (ORPHA:1333, frequent)
- CDKN2A (cyclin dependent kinase inhibitor 2A): Familial pancreatic carcinoma (ORPHA:1333, frequent)
- CDKN1B (cyclin dependent kinase inhibitor 1B): Multiple endocrine neoplasia type 4 (ORPHA:276152, occasional)
- PALB2 (partner and localizer of BRCA2): Familial pancreatic carcinoma (ORPHA:1333, frequent)
- BRCA1 (BRCA1 DNA repair associated): Familial pancreatic carcinoma (ORPHA:1333, frequent)
- TP53 (tumor protein p53): Familial pancreatic carcinoma (ORPHA:1333, frequent)
- RABL3 (RAB, member of RAS oncogene family like 3): Familial pancreatic carcinoma (ORPHA:1333, frequent)
- KRAS (KRas proto-oncogene, GTPase): Familial pancreatic carcinoma (ORPHA:1333, frequent)
- PALLD (palladin, cytoskeletal associated protein): Familial pancreatic carcinoma (ORPHA:1333, frequent)
- BRCA2 (BRCA2 DNA repair associated): Familial pancreatic carcinoma (ORPHA:1333, frequent)
